Set: MP_ABNORMAL_SPLEEN_B_CELL_FOLLICLE_MORPHOLOGY
Species: Mus musculus
Database: MSigDB 2026.2.Mm, Mammalian Phenotype Ontology
Description: any structural anomaly of the area of the white pulp where the affinity maturation of B cells and the generation of memory B cells and plasma cells occur
Exact source: MP:0008470

Members (143):
- S1pr2 (sphingosine-1-phosphate receptor 2)
- Lax1 (lymphocyte transmembrane adaptor 1)
- Fgfr2 (fibroblast growth factor receptor 2)
- Gimap5 (GTPase, IMAP family member 5)
- Cr2 (complement receptor 2)
- Ncoa3 (nuclear receptor coactivator 3)
- Ncf2 (neutrophil cytosolic factor 2)
- Tom1l2 (target of myb1-like 2 (chicken))
- Abl1 (Abl proto-oncogene 1, non-receptor tyrosine kinase)
- B3gnt5 (UDP-GlcNAc:betaGal beta-1,3-N-acetylglucosaminyltransferase 5)
- Ahr (aryl-hydrocarbon receptor)
- Adgrg3 (adhesion G protein-coupled receptor G3)
- Cd86 (CD86 antigen)
- Cd84 (CD84 antigen)
- Galnt1 (polypeptide N-acetylgalactosaminyltransferase 1)
- Pik3cd (phosphatidylinositol-4,5-bisphosphate 3-kinase catalytic subunit delta)
- Dlk1 (delta like non-canonical Notch ligand 1)
- Pi16 (peptidase inhibitor 16)
- Ociad1 (OCIA domain containing 1)
- Rras2 (RAS oncogene related 2)
- Itfg2 (integrin alpha FG-GAP repeat containing 2)
- Pld4 (phospholipase D family member 4)
- Vav2 (vav guanine nucleotide exchange factor 2)
- Prkcz (protein kinase C, zeta)
- Tradd (TNFRSF1A-associated via death domain)
- Ikzf1 (IKAROS family zinc finger 1)
- Spib (Spi-B transcription factor (Spi-1/PU.1 related))
- Tnfsf13 (tumor necrosis factor (ligand) superfamily, member 13)
- C5ar1 (complement component 5a receptor 1)
- Becn1 (beclin 1, autophagy related)
- Tnfrsf21 (tumor necrosis factor receptor superfamily, member 21)
- Irf4 (interferon regulatory factor 4)
- Mefv (Mediterranean fever)
- Ltb (lymphotoxin B)
- Pou2af1 (POU domain, class 2, associating factor 1)
- Bcl3 (B cell leukemia/lymphoma 3)
- Nkx2-3 (NK2 homeobox 3)
- C3 (complement component 3)
- Fas (Fas cell surface death receptor)
- Dclre1c (DNA cross-link repair 1C)
- Eps15 (EGFR pathway substrate 15)
- Polb (polymerase (DNA directed), beta)
- Ighm (immunoglobulin heavy constant mu)
- Mapkapk2 (MAP kinase-activated protein kinase 2)
- Bcl6 (B cell leukemia/lymphoma 6)
- Mark2 (MAP/microtubule affinity regulating kinase 2)
- Akap13 (A kinase anchor protein 13)
- Npm1 (nucleophosmin 1)
- Bank1 (B cell scaffold protein with ankyrin repeats 1)
- Pole4 (polymerase (DNA-directed), epsilon 4 (p12 subunit))
- Lgals9 (lectin, galactose binding, soluble 9)
- Socs1 (suppressor of cytokine signaling 1)
- Cabin1 (calcineurin binding protein 1)
- Slc4a4 (solute carrier family 4 (anion exchanger), member 4)
- St3gal2 (ST3 beta-galactoside alpha-2,3-sialyltransferase 2)
- Dock8 (dedicator of cytokinesis 8)
- Scarf1 (scavenger receptor class F, member 1)
- C4b (complement C4B)
- Mfge8 (milk fat globule EGF and factor V/VIII domain containing)
- Cd209a (CD209a antigen)
- Terc (telomerase RNA component)
- Trip10 (thyroid hormone receptor interactor 10)
- Tyrobp (TYRO protein tyrosine kinase binding protein)
- Btk (Bruton agammaglobulinemia tyrosine kinase)
- Rragc (Ras-related GTP binding C)
- Map3k14 (mitogen-activated protein kinase kinase kinase 14)
- Tnf (tumor necrosis factor)
- Efhd2 (EF hand domain containing 2)
- Ctsd (cathepsin D)
- H2-Ab1 (histocompatibility 2, class II antigen A, beta 1)
- Mad2l1 (MAD2 mitotic arrest deficient-like 1)
- Rarres1 (retinoic acid receptor responder (tazarotene induced) 1)
- Prkcd (protein kinase C, delta)
- Tle4 (transducin-like enhancer of split 4)
- Icos (inducible T cell co-stimulator)
- Mir155 (microRNA 155)
- Cd19 (CD19 antigen)
- Cxcr5 (C-X-C motif chemokine receptor 5)
- Ly6a (lymphocyte antigen 6 family member A)
- Stk4 (serine/threonine kinase 4)
- Icosl (icos ligand)
- Tnfrsf1a (tumor necrosis factor receptor superfamily, member 1a)
- Sfn (stratifin)
- St6galnac2 (ST6 (alpha-N-acetyl-neuraminyl-2,3-beta-galactosyl-1,3)-N-acetylgalactosaminide alpha-2,6-sialyltransferase 2)
- Foxp3 (forkhead box P3)
- Tnfrsf13b (tumor necrosis factor receptor superfamily, member 13b)
- Fam76b (family with sequence similarity 76, member B)
- Pkn1 (protein kinase N1)
- Rgs13 (regulator of G-protein signaling 13)
- Traf3ip2 (TRAF3 interacting protein 2)
- Abcc4 (ATP-binding cassette, sub-family C member 4)
- Tlr7 (toll-like receptor 7)
- Alox15 (arachidonate 15-lipoxygenase)
- Inca1 (inhibitor of CDK, cyclin A1 interacting protein 1)
- Gpc3 (glypican 3)
- Sema4d (sema domain, immunoglobulin domain (Ig), transmembrane domain (TM) and short cytoplasmic domain, (semaphorin) 4D)
- Cd40 (CD40 antigen)
- Cxcl13 (C-X-C motif chemokine ligand 13)
- Esr1 (estrogen receptor 1 (alpha))
- Ppt2 (palmitoyl-protein thioesterase 2)
- Cd28 (CD28 antigen)
- Tnip1 (TNFAIP3 interacting protein 1)
- Asl (argininosuccinate lyase)
- Cyp19a1 (cytochrome P450, family 19, subfamily a, polypeptide 1)
- Rel (Rel proto-oncogene, NFKB subunit)
- Fen1 (flap structure specific endonuclease 1)
- Cd40lg (CD40 ligand)
- Lyn (Lyn proto-oncogene, Src family tyrosine kinase)
- Diaph1 (diaphanous related formin 1)
- Il21 (interleukin 21)
- Gabpb2 (GA repeat binding protein, beta 2)
- Cd37 (CD37 antigen)
- Bhlhe40 (basic helix-loop-helix family, member e40)
- Picalm (phosphatidylinositol binding clathrin assembly protein)
- Nfkbia (nuclear factor of kappa light polypeptide gene enhancer in B cells inhibitor, alpha)
- Ptpn22 (protein tyrosine phosphatase, non-receptor type 22 (lymphoid))
- Mybl1 (Myb proto-oncogene like 1)
- Lta (lymphotoxin A)
- Tcirg1 (T cell, immune regulator 1, ATPase, H+ transporting, lysosomal V0 protein A3)
- Cdh17 (cadherin 17)
- Ikzf3 (IKAROS family zinc finger 3)
- Nfkb2 (nuclear factor of kappa light polypeptide gene enhancer in B cells 2, p49/p100)
- Fcamr (Fc receptor, IgA, IgM, high affinity)
- Gnb1l (guanine nucleotide binding protein (G protein), beta polypeptide 1-like)
- Ltbr (lymphotoxin B receptor)
- Nfatc2 (nuclear factor of activated T cells, cytoplasmic, calcineurin dependent 2)
- Cebpb (CCAAT/enhancer binding protein beta)
- Slc7a7 (solute carrier family 7 (cationic amino acid transporter, y+ system), member 7)
- Mir146 (microRNA 146)
- Abcc10 (ATP-binding cassette, sub-family C member 10)
- Sh2d1a (SH2 domain containing 1A)
- Trex1 (three prime repair exonuclease 1)
- Pgap3 (post-GPI attachment to proteins 3)
- Il2rg (interleukin 2 receptor, gamma chain)
- Sharpin (SHANK-associated RH domain interacting protein)
- Mitf (melanogenesis associated transcription factor)
- Ifnb1 (interferon beta 1, fibroblast)
- Traf2 (TNF receptor-associated factor 2)
- Tnfrsf11a (tumor necrosis factor receptor superfamily, member 11a, NFKB activator)
- Rgs1 (regulator of G-protein signaling 1)
- Tnfsf11 (tumor necrosis factor (ligand) superfamily, member 11)
- Lat (linker for activation of T cells)
- Def6 (differentially expressed in FDCP 6)
